Organism: Saccharomyces cerevisiae S288C
Source: Saccharomyces Genome Database phenotype annotations

Genes whose perturbation gives this phenotype (1):
- AMS1 (alpha-mannosidase): null, classical genetics, no structures smaller than Man7GlcNAc2 were detected PMID:20150426

Phenotype: chemical compound accumulation: absent ((Hex)6,7(HexNAc)2)
Parent terms: is a chemical compound accumulation: absent
